GO term: ligase activity
Species: Caenorhabditis elegans
Database: Gene Ontology annotations
Description: Catalysis of the joining of two molecules, or two groups within a single molecule, using the energy from the hydrolysis of ATP, a similar triphosphate, or a pH gradient.
Identifier: GO:0016874
Synonyms: synthetase activity
Parent terms: is a catalytic activity
Child terms with annotated genes: ligase activity, forming carbon-oxygen bonds (37); ligase activity, forming carbon-sulfur bonds (37); ligase activity, forming carbon-nitrogen bonds (34); ligase activity, forming carbon-carbon bonds (7); ligase activity, forming phosphoric ester bonds (6); proton-transporting ATP synthase activity, rotational mechanism (17)
Aspect: molecular function
Evidence codes: IDA direct assay; IEA electronic annotation

Genes annotated directly (1):
- acs-7 (Acyl-CoA synthetase 7): enables, IDA PMID:28371259

Genes annotated directly: enables, IEA (18):
- C28G1.10 (UBC core domain-containing protein)
- C39B5.6 (Glutamyl-tRNA(Gln) amidotransferase subunit B, mitochondrial)
- dars-2 (Aminoacyl-transfer RNA synthetases class-II family profile domain-containing protein)
- gss-1 (Glutathione synthetase)
- K07E3.4 (formate--tetrahydrofolate ligase)
- mccc-2 (putative methylcrotonoyl-CoA carboxylase beta chain, mitochondrial)
- pccb-1 (Propionyl-CoA carboxylase beta chain, mitochondrial)
- pod-2 (acetyl-CoA carboxylase;biotin carboxylase)
- T28F3.5 (acetyl-CoA carboxylase)
- ubc-14 (Ubiquitin-conjugating enzyme E2 G2)
- ubc-15 (UBC core domain-containing protein;UBIQUITIN_CONJUGAT_2 domain-containing protein;Ubiquitin-conjugating enzyme E2 J2)
- ubc-19 (UBC core domain-containing protein)
- ubc-20 (UBC core domain-containing protein)
- ubc-24 (UBC core domain-containing protein)
- ubc-26 (Ubiquitin-conjugating enzyme E2 J2)
- ubc-3 (UBC core domain-containing protein;UBIQUITIN_CONJUGAT_2 domain-containing protein)
- ubc-6 (UBC core domain-containing protein)
- ubc-8 (UBC core domain-containing protein)

Further genes annotated to more specific terms (126):
- hars-1 (Histidine--tRNA ligase)
- lig-4 (DNA ligase IV)
- ttll-11 (Tubulin polyglutamylase ttll-11)
- F58F12.1 (ATP synthase subunit delta, mitochondrial)
- Y41D4A.6 (Amidase domain-containing protein;Glutamyl-tRNA(Gln) amidotransferase subunit A, mitochondrial)
- lig-1 (DNA ligase 1)
- acs-2 (Medium-chain acyl-CoA ligase ACSF2, mitochondrial)
- acs-16 (AMP-dependent synthetase/ligase domain-containing protein)
- pyc-1 (Pyruvate carboxylase 1;Pyruvate carboxylase subunit B)
- acs-13 (Long-chain-fatty-acid--CoA ligase)
- ttll-5 (Tubulin polyglutamylase ttll-5)
- gln-6 (glutamine synthetase)
- aos-1 (SUMO-activating enzyme subunit aos-1)
- acs-21 (fatty Acid CoA Synthetase family)
- pars-2 (Anticodon-binding domain-containing protein;Proline--tRNA ligase;putative proline--tRNA ligase, mitochondrial)
- sucl-2 (Succinate--CoA ligase)
- acs-18 (Long-chain-fatty-acid--CoA ligase)
- atp-2 (ATP synthase subunit beta, mitochondrial)
- R04F11.2 (ATP synthase F(0) complex subunit e, mitochondrial)
- acs-22 (Very long-chain fatty acid transport protein;long-chain-fatty-acid--CoA ligase)
- T26E3.7 (ATPase F1/V1/A1 complex alpha/beta subunit nucleotide-binding domain-containing protein)
- suca-1 (Succinate--CoA ligase)
- asb-2 (ATP synthase F(0) complex subunit B2, mitochondrial)
- pfas-1 (putative phosphoribosylformylglycinamidine synthase)
- gln-2 (putative glutamine synthetase)
- mars-1 (Methionine--tRNA ligase, cytoplasmic;tRNA-binding domain-containing protein)
- acs-6 (fatty Acid CoA Synthetase family)
- yars-2 (Tyrosine--tRNA ligase)
- acs-10 (fatty Acid CoA Synthetase family)
- acs-4 (long-chain-fatty-acid--CoA ligase)
- acs-15 (long-chain-fatty-acid--CoA ligase)
- R05D3.6 (Putative ATP synthase subunit epsilon, mitochondrial)
- uba-2 (SUMO-activating enzyme subunit uba-2)
- asg-1 (putative ATP synthase subunit g 1, mitochondrial)
- ula-1 (NEDD8-activating enzyme E1 regulatory subunit)
- aars-2 (Alanine--tRNA ligase, cytoplasmic)
- kars-1 (Lysine--tRNA ligase)
- ears-2 (Nondiscriminating glutamyl-tRNA synthetase EARS2, mitochondrial)
- dars-1 (Aspartate--tRNA ligase, cytoplasmic)
- rtcb-1 (RNA-splicing ligase RtcB homolog)
- fars-1 (phenylalanine--tRNA ligase)
- paic-1 (Phosphoribosylaminoimidazole-succinocarboxamide synthase)
- R53.4 (Putative ATP synthase subunit f, mitochondrial)
- mars-2 (Methionine--tRNA ligase, mitochondrial)
- acs-19 (Acetyl-coenzyme A synthetase)
- atp-3 (Oligomycin sensitivity conferral protein)
- Y106G6E.4 (putative 5-formyltetrahydrofolate cyclo-ligase)
- F23F1.5 (Snurportin-1)
- tars-1 (Threonine--tRNA ligase, cytoplasmic;threonine--tRNA ligase)
- rars-1 (putative arginine--tRNA ligase, cytoplasmic)
- ttll-4 (Tubulin polyglutamylase ttll-4)
- gln-5 (glutamine synthetase)
- asns-1 (Asparagine synthetase)
- nars-2 (Aminoacyl-transfer RNA synthetases class-II family profile domain-containing protein)
- asns-2 (Asparagine synthetase)
- pcca-1 (Propionyl-CoA carboxylase alpha chain, mitochondrial)
- acs-20 (long-chain-fatty-acid--CoA ligase)
- acs-5 (Long-chain-fatty-acid--CoA ligase)
- qns-1 (Glutamine-dependent NAD(+) synthetase;NAD/GMP synthase domain-containing protein)
- acs-12 (4-coumarate--CoA ligase 1-like)
- vars-1 (valine--tRNA ligase)
- gars-1 (Glycine--tRNA ligase)
- Y54E10A.6 (B3/B4 tRNA-binding domain-containing protein)
- gcs-1 (Glutamate--cysteine ligase)
- acs-24 (AMP-binding domain-containing protein;AMP-dependent synthetase/ligase domain-containing protein)
- asb-1 (ATP synthase F(0) complex subunit B1, mitochondrial)
- C25G6.3 (AMP-dependent synthetase/ligase domain-containing protein)
- mec-18 (AMP-binding domain-containing protein)
- cars-1 (Cysteine--tRNA ligase, cytoplasmic)
- glp-4 (Valine--tRNA ligase)
- acs-17 (long-chain-fatty-acid--CoA ligase)
- F25B5.6 (Putative folylpolyglutamate synthase)
- ctps-1 (CTP synthase)
- dao-3 (C-1-tetrahydrofolate synthase, cytoplasmic)
- acs-14 (4-coumarate--CoA ligase)
- pkal-1 (Acyl-CoA synthetase family member 2, mitochondrial)
- K03B4.1 (Seryl-tRNA synthetase)
- Y71H2AM.6 (DNA/pantothenate metabolism flavoprotein C-terminal domain-containing protein;Myotubularin phosphatase domain-containing protein)
- acs-3 (Long-chain-fatty-acid--CoA ligase)
- atp-5 (ATP synthase subunit d, mitochondrial)
- asg-2 (putative ATP synthase subunit g 2, mitochondrial)
- mccc-1 (Methylcrotonoyl-CoA carboxylase subunit alpha, mitochondrial)
- nars-1 (Asparagine--tRNA ligase, cytoplasmic)
- moc-3 (Molybdopterin-synthase sulfurtransferase)
- uba-1 (E1 ubiquitin-activating enzyme)
- bpl-1 (BPL/LPL catalytic domain-containing protein)
- hpo-18 (ATP synthase subunit epsilon, mitochondrial)
- lars-1 (Leucine--tRNA ligase)
- Y69A2AR.18 (F-ATPase gamma subunit)
- qars-1 (glutamine--tRNA ligase;putative glutamine--tRNA ligase)
- atg-7 (Ubiquitin-like modifier-activating enzyme ATG7)
- yars-1 (Tyrosine--tRNA ligase)
- adss-1 (Adenylosuccinate synthetase)
- atp-6
- gln-1 (glutamine synthetase)
- sur-5 (Acetoacetyl-CoA synthetase)
- prx-10 (Peroxisome biogenesis factor 10;Tryptophan--tRNA ligase, mitochondrial)
- uba-5 (Ubiquitin-like modifier-activating enzyme 5)
- atp-1 (ATP synthase subunit alpha, mitochondrial)
- gln-3 (Glutamine synthetase;glutamine synthetase)
- fars-3 (Phenylalanine--tRNA ligase beta subunit)
- acs-1 (Medium-chain acyl-CoA ligase ACSF2, mitochondrial)
- ttll-9 (putative tubulin polyglutamylase ttll-9)
- lars-2 (leucine--tRNA ligase)
- gmps-1 (putative GMP synthase)
- acs-11 (fatty Acid CoA Synthetase family)
- ears-1 (glutamate--tRNA ligase)
- iars-2 (isoleucine--tRNA ligase)
- pyr-1 (Glutamine-dependent carbamoyl-phosphate synthase)
- Y73B6BL.14 (DNA ligase ATP-dependent N-terminal domain-containing protein)
- K07C5.3 (PARP-type domain-containing protein)
- wars-1 (Tryptophan--tRNA ligase, cytoplasmic)
- rfl-1 (NEDD8-activating enzyme E1 catalytic subunit)
- pars-1 (proline--tRNA ligase)
- F38B6.4 (Phosphoribosylglycinamide formyltransferase)
- rars-2 (putative arginine--tRNA ligase, mitochondrial)
- aars-1 (Alanine--tRNA ligase, mitochondrial)
- sars-2 (serine--tRNA ligase)
- dph-6 (Diphthine--ammonia ligase)
- nprt-1 (Nicotinate phosphoribosyltransferase)
- ZC262.5 (Putative ATP synthase subunit epsilon, mitochondrial)
- fars-2 (phenylalanine--tRNA ligase)
- sucg-1 (Succinate--CoA ligase)
- iars-1 (Isoleucine--tRNA ligase, cytoplasmic)
- sars-1 (putative serine--tRNA ligase, cytoplasmic)
- sucl-1 (Succinate--CoA ligase)
